Transcription factor: THAP9 (THAP domain containing 9)
Species: Homo sapiens
Database: ChEA3 tissue library, osteoblast
Content: genes co-expressed with the factor in samples of this tissue

Co-expressed genes (300):
COMMD2, ANKRD49, AASDHPPT, TADA1, TTC33, LGALSL, MBIP, CD58, ZNF256, FGFR1OP2, ASNSD1, GNPAT, SUCLA2, ING3, ARMC8, SHLD3, TMEM128, SNRNP48, RNFT1, CDNF, TRMT11, KCTD6, OSGEPL1, MIF4GD, UBA3,
CAAP1, GAS2, BRMS1L, ERCC8, ZNF749, SCCPDH, MED7, HECTD2, RHOT1, SNX4, KBTBD3, MARCHF5, PHOSPHO2, MED21, PIGF, ABHD13, RAB28, PPP2R3C, ZNF564, CGRRF1, MTCP1, FAM135A, ARL14EP, OTUD6B, UBE2D1,
ZNF230, RFXAP, ZBED8, TRAPPC6B, PRMT3, TRAPPC13, PGGT1B, IMPA1, ABCD3, GLMN, GCFC2, MYNN, TEFM, KATNBL1, TRMT10A, CDC37L1, SNX6, PIGH, ZBTB26, SPRTN, PMS2P1, DCPH1, ACADM, ZNF32, WRN,
TIPRL, ZNF35, MCEE, TIGD4, ZFP1, ZNF684, MED4, ATE1, RFK, ZNF420, LZIC, BTF3L4P2, ACTR6, GORAB, TRAPPC2B, RAMAC, ETFRF1, SENP8, DCLRE1A, SLC29A2, ZNF222, TMEM167A, ADPRM, RCHY1, UTP23,
RBM18, SNX7, MYLIP, ZCWPW2, RANBP17, ZNF614, C18ORF21, RWDD4, ISCA1, METTL18, TASP1, PRPF18, EMC2, KRCC1, BTBD10, CSPP1, METTL14, ATG5, CCDC126, FBXO3, MRPL19, HIKESHI, PGBD1, NIPSNAP2, AIMP1,
HSF2, DESI2, EPM2A, BTF3L4, HMGN4, MIS12, COMMD3-BMI1, BLOC1S5-TXNDC5, PSTK, PUS3, ZNF254, MARCHF7, CTD-2021K4.1, RTN4IP1, CAPN7, DIMT1, SMIM13, C1orf50, POT1, NMRK1, MEP1B, ZNF599, EAPP, PPTC7, MGST2,
RBM45, UQCC6, MISO1, RDX, ARL9, ARMC1, SRP54-AS1, NT5C3A, SIRAL1, EGFEM1P, UFSP2, AKTIP, BLMH, SLC35A5, XPA, RWDD2A, IMPG1, TSPAN12, ZNF501, PMS1, MIER3, ODR4, SETD6, DHX36, ZCCHC10,
VAPA, DPY19L4, ICA1, KRT10-AS1, RWDD3, TSTD3P, NOX1, IQSEC3P1, MFSD8, TNNC2, RAP1GDS1, IKZF5, PPP4R2, MOB4, CRBN, EBAG9, RP11-463D19.2, RP11-592N21.1, AGL, C2orf76, SCGB2B2, CRY1, MMUT, TTC32, ATG4C,
SUPT3H, LRRC49, PHF6, PEX3, GNPDA2, RPSA2, NMI, ALG5, ARL5B, AP5M1, RP3-405J10.5, PELI1, OXSM, C3orf49, TTC19, ZUP1, PMPCB, PAX6, UBTD2, DNAI7, CCT6A2P, CHUK, C8orf44, SPCS2, PPP6C,
NECAB1, RPRD1A, DCUN1D1, OTULIN, NTAQ1, SEPSECS, ZSCAN21, MPC1, ACTR10, LRRC39, SLC35G1, CYP51A1P3, ANAPC10, ATPSCKMT, USP16, CWF19L2, SLC35A1, REEP3, GGPS1, DUS4L, ZNF641, KCNE2, TMEM242, TRMT61B, RARS2,
TRMT5, PPP2R5C, NDFIP1, KRABD5, TSEN15, RANBP6, RALYL, VRK2, PNPLA8, PGBD3, TRDMT1, FDX1, RIC8B, ST20, RPL17P2, KATNA1, DPP8, RP11-366M4.11, MRPS31, MPP7, RFX3, L3HYPDH, BEX5, PDIK1L, FHL1,
SSUH2, RP11-209M4.1, UNC50, FSD1L, RPL7P28, NDUFAF4, CDADC1, ZNF649, FBXW11, FEZF2, TAF11, PFN2, DCAF10, GPBP1, MTNAP1, RP11-327P2.7, POGLUT1, MBP, MORF4L1, HNRNPLL, RC3H2, RP11-154D6.2, TBCE, SERHL2, UBE2Q2
